Organism: Homo sapiens
Source: Enrichr library Rare Diseases AutoRIF Gene Lists
Set type: genes associated with a disease
Resource: https://amp.pharm.mssm.edu/geneshot/

Genes (13):
- BAD (BCL2 associated agonist of cell death)
- G6PC3 (glucose-6-phosphatase catalytic subunit 3)
- GFI1 (growth factor independent 1 transcriptional repressor)
- GRHL2 (grainyhead like transcription factor 2)
- HAX1 (HCLS1 associated protein X-1)
- LIG4 (DNA ligase 4)
- NCF1 (neutrophil cytosolic factor 1)
- NPRL3 (NPR3 like, GATOR1 complex subunit)
- RECQL4 (RecQ like helicase 4)
- SCT (secretin)
- SMAD4 (SMAD family member 4)
- SRI (sorcin)
- USB1 (U6 snRNA biogenesis phosphodiesterase 1)

Gene list: Poikiloderma with neutropenia
